# ATP1

Organism: Saccharomyces cerevisiae
Source: YeastEnrichr library PPI Hubs BioGRID 2018
Set type: interaction partners of the named gene

Genes (60):
INH1, OM14, ATP1, RPN11, MIC60, MIC12, VMA21, SSA2, SAM50, IXR1, AIM45, ATP3, ATP11, SGF29, ATP8, ATP5, SPB4, AIM3, ATP15, ATP2, PUF3, DSN1, VID24, MIC10, RVB1,
SBP1, ATP18, COX20, ATP4, TIF4631, PDC1, RPT5, RPN1, SPT10, UBP3, HFI1, RPN10, ATP14, SPT21, ATP7, DCP2, ATP12, YOR1, TIM11, SSA1, PSG1, OLI1, UBC, PUF2, TOM1,
HSP82, IES3, SUP35, DHH1, BUD31, ATP6, PAT1, MYO1, SSC1, CCP1
